Gene list: CBX2
Species: Homo sapiens
Database: Harmonizome dataset ENCODE Transcription Factor Targets
Description: chromobox homolog 2. This gene encodes a component of the polycomb multiprotein complex, which is required to maintain the transcriptionally repressive state of many genes throughout development via chromatin remodeling and modification of histones. Disruption of this gene in mice results in male-to-female gonadal sex reversal. Mutations in this gene are also associated with gonadal dysgenesis in humans. Alternatively spliced transcript variants encoding different isoforms have been noted for this gene.[provided by RefSeq, Mar 2010] (NCBI Entrez Gene Database, 84733)
Link: http://www.ncbi.nlm.nih.gov/gene/84733
Set type: transcription factor
Association: target gene-transcription factor associations by binding of transcription factor near transcription start site of gene
Measurement: transcription factor DNA-binding by ChIP-seq

Genes (1269):
DLK2, EN1, DEFB135, ADAR, LMOD3, EIF4E3, OR1J1, IL17RB, PRDM1, RP9, ADARB1, MIR429, CNOT4, OXR1, LOC100505478, IKZF3, ZDHHC8, MT1M, GLDC, SMARCD3, RTN4R, BRD3, ALDOB, ABHD1, PDLIM3,
CHST11, MYL2, L3MBTL1, LOC644172, CAP2, FYN, TRABD2A, FBLIM1, LOC285740, HSD17B13, CHST1, CD302, TBC1D1, PAPPA, LINC00303, LGALS8, GSC2, IL12B, FZD6, GRIN1, FRG1BP, IRAK3, NBPF10, CRKL, LRRC37A5P,
TUBB8, MFSD2A, CLDN25, BEGAIN, RBPMS, ORM1, SNX31, HCAR2, DCAF5, CTTNBP2, LOC100507600, ITGA2, NR3C2, KLHL40, DCN, PAMR1, CACNG8, FRAS1, ZNF618, NOG, PHGDH, ENC1, LOC100287792, ZDBF2, ABRACL,
EBF4, ADAP1, NR2F1, CCDC73, DGKG, NHEG1, PGM5, NRN1, CUX2, ARFGEF3, AK9, MIR4787, GARIN1A, WDR54, LOC145837, HEYL, FGF9, ARHGAP24, PRRG4, SLC22A14, FUT3, C10orf53, MIR200A, SIX6, L1TD1,
KLHL2, FGD4, BMI1, C14orf39, FOXB1, DCDC1, MIR4310, ANKRD19P, FAM163B, GPR155, SCD5, GALNT8, LINC02716, NEURL1B, MIR4476, C2orf72, DGKI, SNCAIP, KLF5, FOXN3, ATP6V0E2, CHI3L1, MAGED2, LRRK1, GAPDHS,
GLYCAM1, KDF1, ZBTB40, LGI3, SLAIN1, CYP27A1, FZD1, DGCR5, LRRIQ4, CAMK2N2, TUBA1A, ASCL4, C3orf36, MGAT4A, GPSM2, VASH1, PKD2, CXCR3, VSIR, FNDC4, PPM1E, KCNAB1, LINC00526, MIR543, DUSP9,
NOTCH2NLA, MTLN, FBLN5, LOC202181, EGFLAM, MIR4790, TMOD2, HPGD, SERTAD4-AS1, DLEC1, PDZD4, VWA3B, ANKRD44, SV2B, RBMS1, ZBTB8A, LUC7L2, CIMAP3, SLC36A1, SH3BGRL2, PKD1L1, AKAP7, IL17F, SLC9A4, MUC20,
DCDC2, PLEKHO1, HTR6, ZSWIM2, TGFA, KCNJ8, JAM2, DISC1, MYT1, MIR3687-1, DNAH12, DUSP19, HOXD4, LOC392196, FCAMR, NLRC5, HERC6, BMAL1, EFCAB5, MIR4270, PPP4R4, CIBAR1-DT, CD300LF, CDH3, SELE,
SPATA7, LRP12, NPR3, DNM3, FST, C3orf22, LOC154449, ERN2, PDK2, SDC1, CACNG4, IPO5, ARHGEF7, CRACDL, MAPRE2, TMEM178A, SCMH1, SSTR2, SPIC, SLC4A11, GFOD1, EPN3, SLC44A2, CGA, GHRH,
HTR1D, PXDC1, CACNB4, RARB, FMNL2, PDC, CHD7, OR51E2, ATCAY, DUSP15, CRISPLD2, MAML3, CCK, ENPEP, LONRF2, ATP8A2, SLC30A4, RELN, MIR3142, OR8S1, FOXP3, PLSCR4, SMIM14, FGD1, CNTNAP2,
ZNF74, ENTPD3, BICDL1, MIR3648-1, TRIO, RPRML, FAM78A, VGLL4, LOC285626, ARHGAP40, CDO1, CALB1, SNAI2, TXLNB, C1orf21, TMOD1, TMEM35A, TARBP1, LOC100129027, GFI1, ETS2, RAB3IP, GAB1, TPH1, LOC100294362,
BMAL2, CECR2, SLC7A3, MIR663B, TBX20, SNX24, GATA4, HRH1, SMAD9, FNDC5, HTR3B, CD8A, FOXI3, ANKUB1, CCDC140, BARHL1, ANKRD33B, PCNX1, VCAN, KCNG3, LEP, TTL, MIR3145, MIR190A, ACP7,
SPNS3, PRSS46P, MIR4457, SIRPB2, GAREM1, SLC25A1, TMEM38B, ADGRG2, MDFI, HOXA11, CHGB, FAM167A, ENAH, ACY3, KIAA0319L, MYO6, MIR3185, CCDC38, LEF1, ROCK1P1, HOMER1, NANOG, GPR37L1, C1QL1, REP15,
LOC100129550, STARD5, NYNRIN, F5, A4GALT, MALT1, LOC100506801, NPY5R, ZSWIM5, SACS, LRIG1, ARID3B, MIR4783, KANK1, RAVER2, FTCDNL1, MIR424, LOC653653, DKK3, GFRA4, DAB2, KITLG, MIR1286, CXXC4, OR10P1,
PADI4, ZIC1, DNAH17, MYPN, SEMA3A, HAND2, GNGT2, PRDM14, MIR1193, SAA3P, THBS2, DMXL2, ZPBP2, ZDHHC11, CA3, TGM7, FNBP1, PLA2G5, DYNC2H1, TMEM150C, FKBP1B, MT1E, CEP55, PTH2R, SLC7A4,
ANKRD62P1-PARP4P3, ITGA3, ZDHHC23, CA4, ATP10D, CYP4F22, TSHZ2, RS1, RTN4RL2, NTN4, GRHL3, SH2D7, SLC35D3, VGLL2, ADGRG6, GLT1D1, PRKG1, HUWE1, RUNX1, TNFSF4, PTPRU, ADARB2-AS1, PPARD, SMAD3, TSPAN8,
MYOT, ZNF827, NBPF1, NAV2, MAB21L1, ARHGEF26-AS1, HOPX, PTGS2, TRPC3, ITPR1, PABPC3, CRNKL1, SNORD114-6, CHST6, GPR4, BAMBI, UMODL1-AS1, MAGT1, ZCCHC18, TMEM191A, PRSS3, PLLP, ODAPH, USP18, FN1,
EML5, SFRP2, LHX6, ZNF777, TGM4, EML6, DOCK3, NPY6RP, MFAP5, OPTC, HOXD8, RNF144B, CALCA, OTX2-AS1, ANKS1B, MYOF, DDX52, QPCT, NAALAD2, ABRA, DGCR2, C7, LOC63930, TBXAS1, TESK2,
ADCYAP1, SBSPON, HPSE2, TNFRSF19, SRGAP1, DGCR11, LILRA6, FMR1, MYLK4, PAK1, MCOLN3, PDGFRB, ARX, THBS4, IGSF3, EDN1, VSX2, CIBAR1, VSTM5, ITGB5, CCDC63, BET1, KCNC4, TMEM185A, GATA3,
JAM3, KCNJ2, LHFPL6, NKAPP1, KRT26, OR6V1, TLR6, DRC2, ANKRD29, FOXN4, DNAJC5G, TMEM72-AS1, CFAP74, RAX, AP1M2, KRT74, ENPP6, JCAD, MARK1, WNK3, MARCHF10, HTR7, GPRC5A, SLC25A52, ABHD17C,
HDAC9, C2orf15, PTGIS, C12orf56, HIPK2, MIR3907, NIBAN1, DRD2, SH3RF2, PHOX2B, RBP1, RNF125, LNPEP, RXFP1, IL17D, MUC13, FBP2, CSF1R, ZBP1, BPNT2, MIR9-3, PITPNM3, DGAT2, UGT1A9, OSBPL6,
FGF2, CHN2, ATP7A, GNG12, FGL2, COL27A1, PRPF18, FIG4, CSH1, KRT1, TPD52, GNAO1-AS1, RHEX, EPHA8, CYLD, POMC, HOXC13, SCARA3, SNTG2, RAB6D, RTKN2, KRT28, PRSS42P, XGY2, EPCIP,
GNAO1, AQP8, PODXL, PAG1, C3orf70, PAX3, STXBP5L, COL8A1, ZMYND11, LBP, ALPK2, RHCG, CDCA7, TEAD1, FLT3, ARID5B, SLC22A15, MMP25, FLT1, LRAT, CTRB2, SFTPC, ARHGEF10L, HAND2-AS1, SAA2-SAA4,
STK31, THEM5, TAS2R8, RAD21L1, JMY, TG, HRK, SCN2B, TLCD4-RWDD3, FAM131C, WNT16, SMARCA1, DUSP26, KIF17, PROSER2, SHROOM3, PDE9A, GARNL3, F3, KCNG2, NHLH2, TMEM170B, KRTAP10-4, RBM46, EGFEM1P,
NME5, ANXA13, PELI2, ARSB, BPIFC, TSC22D1, TCEAL1, LRFN5, ALOX15, BOK-AS1, ERC2, NOS2, HPS3, SERTAD4, PTPN21, LOC399715, URB1, MID1, NXPH4, LYSMD2, EDARADD, TTLL6, BCO1, SFTA3, GNAL,
ILDR2, CHST4, CLEC2L, DCHS1, SCGB1D1, HTR3D, FILIP1, ACBD7, HCK, WASF3, LYSMD4, SETD7, EGF, FBXO40, MST1P2, METTL21C, JPH2, MET, ACVR2A, TMEM59L, PIK3CD, TAS1R2, TACR2, EFCC1, FNIP2,
LOC648691, ROPN1L, LOC284080, CXCL1, ATP1A2, GNG11, SNX16, RFTN2, RAB17, MYCL, PLEKHG3, WIPF1, NGFR, SNORD113-7, SSBP2, ZNF280B, PDE1B, NTF4, POMGNT2, S100A8, TPST1, GPR171, HEG1, LILRB4, FRG1,
SOX21, TACC1, LINC00242, MINAR1, BCO2, APBB1, HES2, C4orf36, ABCG2, FLJ41941, CCDC92, MTUS1, AKAIN1, ABCC11, UPK3A, UMODL1, ZW10, KCNH3, HIVEP3, LRRC61, NEO1, GAS2, RFPL1, GAGE10, LRP4,
CAMSAP2, HSD17B2, RHOH, GPC3, SLC6A5, HMGA1P7, DDC, NKX3-1, BIN1, RGS9, ZNF280A, ARMCX4, MIR4311, RFPL3S, KATNAL2, LBX1, KLF6, SLC25A18, COL19A1, APOL3, CAST, CHRNA9, SGCG, TLCD5, FBXL2,
FAM238C, MYCBPAP, PGAP1, TMEM45A, SNCB, AGTPBP1, GSC, OTOP1, BEX3, PLEKHA1, DNAH8, NDRG4, SPECC1, SLC6A13, TMEM202, AKAP5, ANKRD30BL, EIF4E1B, ENDOV, SGK3, KLF17, WFDC2, FAT1, TTLL9, NDP,
C11orf96, RASSF8, C1QB, RNF182, FGF19, RAB15, CLPSL1, RASAL3, UPP1, GPR88, MARVELD3, CXADR, EMP1, DACH1, OSR1, GRK5, MASP1, PIANP, ZFHX3, SINHCAF, SLC17A8, SLC13A4, ARHGEF10, LOC646999, MATK,
MYBPHL, TMEM176A, CFAP65, LAMC1, OCLN, CERS6, RFLNA, TIGD6, CNPY1, CNDP1, PTGER4, ANK3, ITSN1, PTPN3, MOSPD1, DPYD, BARX1, MPZL2, IRF8, CD38, HECA, NRP1, KCNMB4, TMEM121B, FLJ42102,
MIR200B, TOP3B, OLR1, CSNK1A1L, TIGAR, CCNA1, OLFML1, GNAT2, REST, AQP6, HMGB3P1, MOXD1, PRAME, MIR4475, MIR10B, LOC339529, PLCL2, GPR63, SVOPL, SYCP1, TM4SF20, CFAP58, NKAIN1, PRELID3A, SACK1C,
KIF1B, SESTD1, VSNL1, OR6S1, DENND2B, MYOG, CLSTN1, MIR548F1, PLCG2, PREX2, GUCY2D, HIGD1A, RUNX3, MIR3665, GML, SHISAL2B, OXTR, LHFPL2, C11orf91, PRSS23, ANXA3, HCAR1, CABLES1, MIR4273, TAL1,
TNFRSF10D, MIR503, FOXL1, TMEM213, RASSF4, CDKL5, ZNF385B, NOS1AP, MIR3941, RRAS2, CDS1, TSPEAR, PRICKLE1, EPHB2, CAVIN4, HOXD1, CCDC158, TBX19, A4GNT, LOC253573, CXCR4, ZC3H12C, LINC00574, MAPK1, CPT1A,
UCMA, CNR1, MIR494, CD109, EFR3B, TMEM121, OSMR, CHDH, PPP1R36, SYNE2, TPM1, LOC100130301, FOXE1, EMBP1, DGCR6L, ROBO2, CCNJL, CRB1, HLA-L, CCR5, SLC15A3, LINC01548, MIR3650, KLK12, PCDHGC4,
SPATA22, CIDEA, LINC00028, ABCG1, KIAA1210, MIR4446, ALX3, SLC30A3, LRRC31, MUCL3, HMGCS2, ESS2, SUSD4, OOEP, NFATC2, ETNPPL, ZDHHC1, RNF222, MIR4301, TDH, BEND6, RIPK4, MIR663A, SHISA7, DNAJC24,
LOC283856, GPR87, CCND1, PACSIN3, SOBP, EGLN1, PPIC, NRF1, AADACL3, PPP1R14C, TBX3, PEBP4, ACVR1B, SPP1, KIT, FRMD8P1, FCAR, CECR7, MIR4701, LGALS3, CHN1, BEND2, NKX2-2, FBP1, WDR74,
CCN6, PAM, LRRC32, PKD1L3, ARHGAP10, CECR3, OTULINL, KIF19, KRTAP10-3, GIMAP7, HOXA7, UBN2, PPM1H, CLTCL1, CETN1, KLB, HMCN1, HMGXB3, FBXO32, HOXC11, NXF4, ITGB8, RPL38, CLMB, NR4A1,
LOC100505795, CCDC184, NSUN7, PPARG, HCAR3, DSG3, GORAB, A2M, ZFPM2, DGKZ, KCNJ6, SLC1A2, CDK6, C17orf67, STX11, PPP1R13B, RIMKLA, GRK3, LOC494141, ADAM30, AHSG, OLIG2, NKX2-4, CPNE6, ARMH4,
PDZK1, GPR161, MIR3973, TAC1, SPINK2, SLC9A2, OR5C1, PIWIL3, APLN, MIR596, ALDH3A2, SEMG2, EFEMP1, DNAH2, GXYLT1, ME3, CALCR, LAMA3, MSGN1, OR9A2, FIGLA, IL20RA, KRTAP12-1, APCDD1L, KRTDAP,
APBA1, FHDC1, KCNJ15, HAS3, DKK4, GRAMD1C, C1QTNF2, PODN, PHF21B, APPL1, LINC00310, SCN8A, FLJ36777, TFAMP1, NEDD9, SYTL2, SLFN11, SPO11, KRTAP10-2, GLT8D2, TMEM158, LOC729080, PSMA8, MKRN3, GNG7,
TFF3, ADGRV1, CCL21, NBL1, ENTREP1, GPR27, ARHGEF26, ERO1B, MAP7D3, CBR3, CDC42EP3, ASPA, RHBDL3, TM9SF4, CRABP1, SOWAHD, EFCAB3, LOC100287846, FAM89A, MIR153-2, FBXO21, SH3RF1, ELN, NEUROG2, ANKRD6,
ADGRG7, VPREB1, RFX6, PHEX, GCM1, TSPAN5, BOK, ABCG5, GSDME, NOTCH2, ZNF295-AS1, SOX5, LONRF3, CCDC175, TDRD7, CAMSAP3, ATXN7L1, EHF, TBC1D30, PRODH, RAPH1, PSMD5, C9orf57, PHACTR2, OR2K2,
HEY2, NCDN, SAA2, SPX, PPP1R42, CTAGE10P, SGCE, AARD, ABI3, PROX1, PTPRM, EPSTI1, PLEKHB1, EMILIN2, OR1K1, PPP2R3A, PTGES, SLC16A10, ANKRD55, HAP1, DACT1, ST3GAL6, ARHGEF4, PAX8, CCDC39,
MANSC4, MCUB, GCKR, MIR4281, SLC32A1, DLG3, MRGPRX4, ENO4, MIR4285, KBTBD11, MICU2, DEPTOR, TPTEP1, ENTPD4, ZBTB21, RNASE3, UCP1, FEM1A, LNX1, TEKT3, RALB, PAPLN, ZNF521, HGFAC, MRGPRD,
COXFA4L2, NMT2, MMD, LRRTM1, SLC17A7, FIGNL2, DNTT, WFDC5, KRT77, ZNF423, PANX1, MIR4780, TRPM6, LRRC3, ZNF536, IQSEC2, INHBB, CNOT3, KANK3, ASAP1, SERPINE2, ELOVL7, SORCS1, ACTR3C, TRPM2,
PEG10, COLEC12, MYOM2, RASSF2, DENND11, SCIN, AVPR1B, SLC41A2, RNF183, REPS2, GPR101, TFPI2, TMEM117, TFAP2A, ZAN, OR7G2, MKRN7P, CLGN, FRY, MIR4508, USP44, TLR2, MIR504, TMEM174, HOXA11-AS,
LINC02872, ANTXR1, SPSB1, TOX, ASCL3, CYS1, LOC100652770, PYGO1, LOC284578, AIRE, C3orf80, HIF1A, PDX1, PI16, ASIC1, TLL2, NEXN, ETV5, CRYGC, GADD45B, HABP4, ANKRD31, DNAH11, HS6ST3, ZNF718,
SESN3, RXRG, AGR2, POM121L4P, NPDC1, OSBPL1A, AACS, ZNF595, PLA2G1B, PPM1F, S1PR1, NECAB1, SMAD7, AOX2P, MCTP1, IGSF9, TMSB15B, CDC27, USP49, ATP6V0A4, DMRTA2, PHF24, RETREG1, SOWAHB, MIR4423,
XG, NT5C1A, LOC100132146, MARCKS, NPFFR1, PCBP3, GGTA1P, PCOLCE2, IFT70B, ASB14, PGPEP1L, SLC22A17, SMAD1, IRF5, KLRG2, MT1L, PHLDA3, URB1-DT, FFAR2
